microRNA set: Myt1l
Species: Mus musculus
Database: miEAA, miRTarBase mature

microRNAs (11):
mmu-miR-136-5p, mmu-miR-297b-3p, mmu-miR-466a-3p, mmu-miR-466d-3p, mmu-miR-466e-3p, mmu-miR-466n-3p, mmu-miR-467f, mmu-miR-467g, mmu-miR-669f-3p, mmu-miR-669m-3p, mmu-miR-672-5p
